# dimeric iga immunoglobulin complex

Organism: Homo sapiens
Source: Harmonizome dataset GO Cellular Component Annotations 2015
Set type: cellular component

A protein complex composed of two monomeric IgA immunoglobulin complexes linked through both direct disulfide bonds and through a disulfide binded monomer of J chain acting as a bridge. Each IgA monomer consists of two identical immunoglobulin heavy chains of an IgA isotype and two identical immunoglobulin light chains, held together by disulfide bonds. Dimeric IgA is sometimes complexed additionally with secretory component, and present in the extracellular space, in mucosal areas or other tissues, or circulating in the blood or lymph. (Gene Ontology, GO_0071750)

Genes (1):
- JCHAIN (joining chain of multimeric IgA and IgM)

Link: http://amigo.geneontology.org/amigo/term/GO:0071750
